negative regulation of necroptotic process (GO:0060546)
Mus musculus, miEAA, GO Annotations indirect mature

microRNAs (99):
mmu-let-7b-5p, mmu-miR-10a-5p, mmu-miR-10b-5p, mmu-miR-1187, mmu-miR-1192, mmu-miR-1195, mmu-miR-1198-5p, mmu-miR-1199-5p, mmu-miR-124-3p, mmu-miR-129-1-3p, mmu-miR-129-2-3p, mmu-miR-129-5p, mmu-miR-1306-5p, mmu-miR-134-5p, mmu-miR-136-5p, mmu-miR-143-3p, mmu-miR-149-5p, mmu-miR-155-5p, mmu-miR-17-5p, mmu-miR-181a-5p, mmu-miR-1895, mmu-miR-1896, mmu-miR-19b-3p, mmu-miR-1b-5p, mmu-miR-203-3p,
mmu-miR-216a-5p, mmu-miR-216b-5p, mmu-miR-21a-5p, mmu-miR-290a-5p, mmu-miR-292a-5p, mmu-miR-297a-5p, mmu-miR-297b-3p, mmu-miR-297b-5p, mmu-miR-297c-5p, mmu-miR-298-5p, mmu-miR-301b-3p, mmu-miR-3064-5p, mmu-miR-3075-5p, mmu-miR-3079-5p, mmu-miR-3082-5p, mmu-miR-3085-3p, mmu-miR-3089-5p, mmu-miR-3095-5p, mmu-miR-3097-3p, mmu-miR-30e-5p, mmu-miR-326-3p, mmu-miR-329-3p, mmu-miR-330-5p, mmu-miR-339-5p, mmu-miR-340-5p,
mmu-miR-3471, mmu-miR-3473d, mmu-miR-34b-5p, mmu-miR-362-3p, mmu-miR-362-5p, mmu-miR-381-3p, mmu-miR-425-5p, mmu-miR-434-3p, mmu-miR-466a-3p, mmu-miR-466a-5p, mmu-miR-466b-3p, mmu-miR-466c-3p, mmu-miR-466d-3p, mmu-miR-466d-5p, mmu-miR-466e-3p, mmu-miR-466e-5p, mmu-miR-466f, mmu-miR-466f-5p, mmu-miR-466h-3p, mmu-miR-466h-5p, mmu-miR-466i-3p, mmu-miR-466i-5p, mmu-miR-466j, mmu-miR-466k, mmu-miR-466l-5p,
mmu-miR-466m-3p, mmu-miR-466m-5p, mmu-miR-466n-5p, mmu-miR-466o-3p, mmu-miR-466p-3p, mmu-miR-466p-5p, mmu-miR-467g, mmu-miR-495-3p, mmu-miR-509-5p, mmu-miR-511-3p, mmu-miR-5119, mmu-miR-5135, mmu-miR-539-3p, mmu-miR-539-5p, mmu-miR-544-5p, mmu-miR-665-3p, mmu-miR-669m-5p, mmu-miR-674-5p, mmu-miR-706, mmu-miR-709, mmu-miR-717, mmu-miR-758-3p, mmu-miR-876-5p, mmu-miR-9-5p
